IL1F10 (Homo sapiens): relations recorded in MSigDB transcription factor motif sets

IL1F10 has its expression controlled by CEBPA; CEBPB; ITGAL.